Gene set: EPN3
Species: Homo sapiens
Database: Enrichr library BioPlex 2017
Set type: proteins that physically interact with the named protein or belong to its complex
Resource: http://bioplex.hms.harvard.edu/

Genes (20):
- MID2 (midline 2)
- ZFTRAF1 (zinc finger TRAF-type and ring finger containing 1)
- TNKS (tankyrase)
- EPN2 (epsin 2)
- UBR1 (ubiquitin protein ligase E3 component n-recognin 1)
- VPS39 (VPS39 subunit of HOPS complex)
- KCTD3 (potassium channel tetramerization domain containing 3)
- SHKBP1 (SH3KBP1 binding protein 1)
- PHGDH (phosphoglycerate dehydrogenase)
- SMURF1 (SMAD specific E3 ubiquitin protein ligase 1)
- KCTD10 (potassium channel tetramerization domain containing 10)
- FEM1B (fem-1 homolog B)
- BTBD1 (BTB domain containing 1)
- CASP2 (caspase 2)
- ARIH1 (ariadne RBR E3 ubiquitin protein ligase 1)
- MIB1 (MIB E3 ubiquitin protein ligase 1)
- MID1 (midline 1)
- UBB (ubiquitin B)
- TNKS2 (tankyrase 2)
- EPN1 (epsin 1)
